# hydralazine

Organism: Homo sapiens
Source: DrugCentral

Targets (7):
- AOX1 (aldehyde oxidase 1): pIC50 5.41; enzyme
- CACNA1C (calcium voltage-gated channel subunit alpha1 C): ion channel
- DNMT1 (DNA methyltransferase 1): enzyme
- DNMT3A (DNA methyltransferase 3 alpha): enzyme
- DNMT3B (DNA methyltransferase 3 beta): enzyme
- MPO (myeloperoxidase): pIC50 6.05; enzyme
- RYR2 (ryanodine receptor 2): blocker; mechanism of action; ion channel
